# NANOGP8 (Nanog homeobox retrogene P8)

Organism: Homo sapiens
Source: ChEA3 tissue library, retina
Content: genes co-expressed with the factor in samples of this tissue

Co-expressed genes (300):
OR5S1P, GOLGA8VP, RPS26P43, SNRPCP3, VDAC2P1, FDPSP4, RPL21P126, OR7E37P, FCF1P3, MTND3P4, USP17L18, OTOS, CTC-471J1.10, HLA-DPA3, OR10AB1P, GOLGA6L11P, CTA-313A17.5, RP5-967N21.2, RP11-302F12.4, OR13C5, CTSLP8, KB-1572G7.4, TRBV24OR9-2, OR14K1, RP11-281O15.2,
ARL2BPP3, LARP7P1, RP11-578F21.6, RP11-513D4.1, DPPA3P3, OR52A5, RP3-340H11.2, DDX43P2, TRBV5-2, RP1-128M12.3, TSPAN16, AC011999.1, MEP1AP4, PPBP, RP11-443B9.1, EEF1DP5, RP11-20B24.3, SLC67A1-AS, OR2L2, ZACNP1, ACCSL, RP11-275N1.3, GEMIN2P1, CALR4P, RP11-670N15.2,
APOOP2, CDY14P, CDY23P, XAGE1A, FGF6, RP5-859I17.3, RP11-793H4.1, MTCO2P32, GU182343.1, SIGLEC21P, RP11-529G21.3, AC005626.3, IGHVIII-26-1, RP11-366M4.18, RP11-453O22.1, AC011233.2, TRAV4, CTB-83J4.3, RP3-378P9.1, RP11-436P7.1, RP11-19P22.6, RP11-109F19.1, U82671.8, FAM166AP9, AC003958.6,
AC007967.4, HLA-DQB3, IGHVII-49-1, RP11-272G22.1, S100A12, RP11-397K18.1, RFPL4AP6, RP11-187E13.3, CDY20P, USP9YP6, RP11-375N9.2, SAP18P1, SPANXN5, OR2V2, OR4A21P, RPL12P36, RP11-622A1.1, LILRP2, OR1X1P, OR5H2, IGKV3-25, OR7E163P, FAM197Y1P, OR1A1, MAGEB3,
CTD-3093B17.2, RP11-370P15.1, AC018880.1, GP9, RP11-762J3.1, OR1X5P, OR2AS2P, ABCB10P1, RP11-536C10.19, SASH3, PRELID3BP2, CTA-125H2.3, MTCO2P23, RP5-1024G6.9, OR5H7P, DEFB136, RPS29P28, VN1R40P, MAS1LP2, SFTA2, IFNA4, NOTCH2P1, CENPUP2, RP11-502F1.2, AC093084.1,
MTND3P24, OR2J3, CTB-23I7.3, RP3-377O6.2, NUTF2P8, RP11-193H5.9, RP13-77O11.12, MTND1P30, CES1P2, RPL12P46, OR8B3, AL591704.9, RP13-644M16.4, RPL21P66, RNASE12, RP11-294C11.7, SLC35G4, OR1I1, MRPS36P5, PUDPP1, RNF19BPX, RP11-585K6.2, AE000659.41, RP11-101B14.4, AC092570.4,
OR13D2P, IFNL1, TRGJP1, RP11-432M8.20, SLC6A21P, CTD-3073N11.5, HMGN2P31, RP11-137D19.1, OR2W5, MTCO2P33, RP11-332E19.1, PRG3, SNURFL, TRAV35, EIF4A2P5, RP11-115A15.4, RP11-245G13.1, VN1R79P, HMGB1P18, NDUFB4P7, RP11-241N4.2, RP11-651H2.1, CLUHP11, AC009263.2, PRAMEF5,
ATP5MGP5, RP11-25C15.1, RP11-325L12.3, LIPJ, CYP4F44P, RP11-603B13.1, AP000351.4, KRTAP19-9P, SSX14P, AC018892.8, BPIFB2, AC012075.1, DNAJA1P1, RP5-884C9.3, KRT18P35, RFPL4AP7, PDYN, RP11-512N21.1, OR2M1P, TULP3P1, OR4R3P, MTCO1P54, RP3-491M17.1, FXNP1, RP11-1267H10.4,
TAS2R41, AK6P1, KRT84, GRPEL2P3, RAB11AP2, OR4A6P, HMGB1P38, RPL12P23, CTD-2593A12.3, BX682235.1, TRAV10, OSBPL9P1, CTD-2057J6.1, RP11-552J9.11, AZGP1P1, RPIAP1, TNP1, RP11-80F22.16, RP11-638D14.1, KRTAP20-2, AF003529.2, ADORA3, AC092638.2, RP11-766F14.2, OR5AN1,
TMCC1P1, RP11-360A9.3, OR52I2, IGLVVI-25-1, OR7E87P, OR5M12P, AC098817.5, RP6-127F18.2, TREML4, AC008984.7, IGKV3D-11, RP11-432M8.7, OR5BA1P, GAS2L2, TOMM22P1, AC009500.2, OR2AH1P, NCSTNP1, RP11-18B3.3, CTD-2200P10.3, BPIFA2, RP11-513D4.3, NKG7, IGKV2OR2-1, OR6R1P,
RP11-403I13.9, RP11-344G13.2, CPN1, RP11-74M13.5, OR8H3, RP11-692E14.1, CLECL1, SLC25A41, UNK, RP11-359H3.4, TRIM51DP, NPM1P51, RP11-200A13.1, MTND6P33, OR13Z2P, RAC1P6, TRBV7-6, OR2AS1P, SDR42E1P4, H2BC1, UGT2B25P, RP11-432M8.1, AP000648.3, RP11-759F5.1, POLR2CP1,
HNF4GP1, RP1-107N3.1, CTD-2561J22.2, OR10V1, HSPD1P21, TACC1P1, TRBV21OR9-2, OR5K4, RP4-612B18.3, RP1-272E8.2, MED15P7, RP11-267C16.2, TXNP5, RP11-173M1.5, RP4-666O22.3, MTND4P19, NDUFB4P11, IL9RP2, WBP1LP1, RP11-419L20.2, DEFB121, HNRNPA1P51, RP13-228J13.10, RP11-74M13.6, IGKV3OR22-2
